# GO0043967 histone h4 acetylation

Organism: Mus musculus
Source: miEAA, miRWalk GO mature

microRNAs (13):
- mmu-let-7b-5p
- mmu-miR-124-3p
- mmu-mir-132
- mmu-miR-132-3p
- mmu-miR-15a-5p
- mmu-miR-17-5p
- mmu-miR-181a-5p
- mmu-miR-26a-5p
- mmu-miR-26b-5p
- mmu-miR-297a-5p
- mmu-miR-30e-5p
- mmu-miR-340-5p
- mmu-miR-7b-5p
